Organism: Homo sapiens
Source: Gene Ontology annotations
Aspect: biological process
Evidence codes: IEA electronic annotation; ISS sequence or structural similarity

Genes annotated directly (2):
- MTOR (mechanistic target of rapamycin kinase): involved in, ISS; IEA
- ZFHX3 (zinc finger homeobox 3): involved in, ISS

GO term: regulation of locomotor rhythm
Any process that modulates the frequency, rate or extent of locomotor rhythm.
Identifier: GO:1904059
Parent terms: is a regulation of circadian rhythm; is a regulation of behavior
Regulates: regulates locomotor rhythm
